# REST K562 HG19

Organism: Homo sapiens
Source: ChEA3, ENCODE ChIP-seq library
Content: genes bound by the factor in one ENCODE ChIP-seq experiment

Putative targets (2610):
SYN1, NFATC3, DYRK3, AARS1, PLAAT3, FBF1, SLC4A1AP, PRR14, PKD2L2, PRSS50, SLC68A1, CA10, DIAPH1, TSPYL1, NIF3L1, MRPS35, CIPC, ZNF566, ZNF614, CHURC1-FNTB, NMNAT1, EPM2A, RAD51C, PFKFB2, JMJD1C,
ANO6, GLRA3, RRP1B, HPS4, PARP9, HPCA, GSTK1, PTMS, NPDC1, RAB39A, CNTNAP5, ITGAV, SNORA7A, LEPR, SLC5A3, H4C8, HSPE1-MOB4, MAP3K6, PEX6, H1-4, SNAPC2, TAB2, THAP9, CLP1, STIM1,
VPS33B, EFCAB7, CNBP, TRMT5, PIAS1, CASD1, LRP10, CHMP1A, PUF60, CNP, SNAP29, MIR130B, ADPRS, NNT, TKFC, IARS1, FUNDC1, MAN2C1, CD58, ELAVL3, BLOC1S6, HMGN1, MYD88, ELOVL6, ZNF629,
BRF2, ELOVL1, MARCHF4, ZMIZ1, RPL17, IER2, DDX3X, GIN1, ZBTB10, TLCD1, LMNB1, PLVAP, RCOR1, RAB28, XKR4, TCIRG1, TRIAP1, USP32, INTS12, RBKS, HNRNPL, RPL27A, TUBGCP5, DCAF6, DPP10,
HFM1, PGK1, NOL10, SCAND1, EIF2B5, CIP2A, CCDC57, CKLF-CMTM1, RNF167, CHPT1, IKBKG, WDR77, NAA40, GABRG2, MFSD8, FAM161B, MAPKAPK3, ZNF317, HSPA4, CR1L, SLC39A6, HARS1, ASB7, MYH9, SNORD24,
CISD3, SPRED1, CDH22, MAD2L1, NAE1, RCC1, WDR26, EPAS1, FSCN1, GABARAPL2, MIR7-3, DENR, SLC2A8, GRIA2, EED, DHFR2, PEX3, VTI1A, IFIT1B, KREMEN2, ARR3, ZNF670-ZNF695, KIN, MOB3C, JRK,
PTRH1, RIOK1, BET1L, PARP14, GGNBP2, CDK5RAP1, FCSK, ATG4A, SMG7, METTL4, UNC50, YOD1, SSR1, SAP30, MRM1, AGPS, ANAPC2, GET4, SMCHD1, RNF19B, NT5C3A, TMEM107, MMD, GALNT10, STOML2,
USP47, CACYBP, ANKHD1, LGR5, ZFAS1, ZEB1-AS1, GCC2, AAGAB, YWHAZ, RBPJ, TIPIN, ZKSCAN2, ANP32B, PPCDC, SLC66A1, MIR7-3HG, ZBTB25, SNX1, ETF1, MICU2, DNAJC27, CNRIP1, TRIP13, MIR4659A, IPO13,
WWOX, CDC45, CCDC97, THAP7, WBP4, THUMPD3, HMOX2, MIR301B, FNBP1, NRM, SNHG1, CCDC8, CDC27, RNU12, VSTM2A, ACYP1, DYNLT2B, RIC3, HAGH, GJA10, MTHFD1L, TERF2, NAA38, CYB561, CHD2,
IPMK, TMEM183BP, KBTBD4, HNRNPU, CDC5L, GOLGA7B, JKAMP, BABAM2, KMT2E-AS1, FNTA, ACTR1B, ATP1A1-AS1, ADGRB3, FKBP14, LYPLA2, KLHL20, MIR4672, SRRD, LYRM7, MIR22HG, XKR7, GTF3C6, PDE6D, CBS, AMPD2,
SPINK4, LRIF1, MAK16, ACTL6B, AATF, SAP130, LTV1, STXBP5L, MTMR8, LINS1, GSX1, PPP4R3B, PHRF1, SOCS3, RIMS2, UBXN7, SLC35F1, FDPS, GCAT, ST7-OT4, TAF1D, RNF125, DDX6, PDCD4, PDS5B,
AKT1S1, SUV39H1, LYSMD1, CAD, WDR17, CTSH, ZFC3H1, PTPN22, VTRNA1-3, TMOD2, IFT80, OR1I1, JAK1, FLVCR1-DT, MIR3651, LUC7L, B4GALNT4, RNF166, MYL12A, PIGW, MRPL18, ABCB6, NEK7, CCDC28A, ADAM17,
CSTF3, MED22, RBM15, DSTYK, ARHGAP4, KIAA1328, STXBP3, WDR44, GPRC5A, IRF2BPL, MOCOS, ZNF664, MEIG1, ANKRD17, NAPEPLD, PACS2, BEX4, NUDT2, SNHG6, CPNE9, JAK2, UCA1, LARS2, MIR142, MTF2,
ACOX1, PDE4DIP, EIF1AD, NAT14, SRGN, RPL37, PRIM1, ARL6IP1, TSC22D4, DYNLT2, NXPH1, NUP155, NOC4L, RABEPK, INTS13, KDELR1, PRMT2, BSDC1, ZNF414, SLC52A2, RHOT2, GNB1L, UCN, SPATA2, CUL3,
RNF149, MIR132, CDC6, ACTR5, SYT5, TAX1BP3, MRPS16, NUDC, ZNF655, ARRDC2, COPB2, WDR4, IRF9, RPP38, KCNC1, TMEM196, RNFT1, SPAST, LUC7L2, MIR19B1, NAIF1, TMEM183A, SLC39A9, PDRG1, TRMT2A,
ATP6V1D, FAM78A, EIF4A3, TOR3A, ZNF205, SNORA78, ART4, GANC, FKTN, HNRNPR, CHRNB2, SCAND2P, SENP7, ZNF764, MICOS10, SIRT7, NCAPG, CALM1, U2SURP, CEP350, MAGEA12, SNHG3, RBBP8, ORC5, YTHDC1,
MARK2, IRAK4, RFC2, ELOVL7, DCTN2, DNA2, CALM2, RSRC2, NENF, NEFM, SAP18, UHRF2, HES2, GOT2, NUCLEOLIN, TMEM187, ZFYVE19, DDIT4, APOM, NLN, PDE12, PPM1F, FTL, DNAJC16, PACRG,
FYCO1, CLRN1, LEAP2, PODXL2, MAP3K9, VTA1, EMD, ASH2L, CUL1, KIF24, H2BC8, HMBOX1, SMARCA5, NR1D1, NCAPH, TCF3, GORASP1, AGA, MKRN3, CHKA, APAF1, ACAD8, ZNF23, GPATCH11, ACO2,
SLC39A3, ZNF579, RETSAT, YTHDF2, NPTXR, CDC20, PTGFRN, GPR78, P2RX5, RIOK3, MEX3B, PREP, KHDC1, STRN3, ONECUT2, SMARCC1, RAD23A, BMPR2, ADAMTSL4, BICDL1, SEC14L5, DYNC1LI1, RC3H2, GABRD, KMT2A,
SST, LRIT2, UNC5A, JADE2, HEXIM2, CDK17, NMT1, ACADSB, RASL11A, CPNE7, PRDX4, ABCF2, PEX16, SSBP4, RESP18, ZMYM1, RAB3C, CHGA, SLC1A4, GRWD1, LPXN, KCNB1, POMGNT1, SUV39H2, NDUFA13,
CCDC47, XIST, CHFR, MRTO4, ITPR2, KIAA0753, HCN3, STARD4, PICALM, KLHL7, USP15, CNKSR1, KLHL21, DNLZ, DBX1, DCP1A, TBC1D5, DISP3, ALG2, ORAI3, MAPRE2, RPL31, CCDC7, MARCHF11, UBASH3A,
DRD3, INO80, SCAF8, LMNA, RSPH14, FASTK, CNNM3, BHLHE40, TMEM145, TSPYL4, HADH, TBX18, BCL2L13, NDOR1, SLC27A4, ANXA5, ECSIT, RPL26, DRAM2, AHI1-DT, MYO1A, BAK1, MRPL40, EPB42, TRIM28,
GRIN1, FABP5P3, PPP2R1B, DNAJC27-AS1, SHPRH, TLNRD1, RPL12, PSMD2, CYB561D1, UNC13D, SLC8A2, AFF4, PSD, ZBTB47, EMP2, INTS4, EEF1A1, PGAM5, HSP90AA1, ANAPC1, CHCHD4, ZC3HC1, VSIG10L, HDAC3, USP30,
RPP25, STMN1, RPL24, PCLO, KPNB1, RALGDS, VAPA, ATP5PF, XPC, TMEM101, DNMT1, GHSR, PDS5A, CHGB, BDNF-AS, TPD52L2, TUBB4B, HPCAL1, ZNF843, RUNX1, PEX5L, CSK, KIAA1549, RAD50, GPR3,
MFSD12, TMEM121B, PMAIP1, ACD, TRIM56, DNAJA3, SLU7, ANKRD37, UBE4B, PABIR1, USPL1, RPL35, POLDIP3, ZNF79, GAS2L1, AP1S2, GJD4, TSPYL6, TACO1, MIR1224, MTHFD2L, SPIRE2, SRRT, H3P6, GEMIN8P4,
NPPB, MAPK11, MIR4257, PKP2, SNORD42B, CEP295, ABCE1, ZMYM3, HNRNPH1, PSMD5, RPS6, LTBR, RPS9, TARDBP, TRIB2, CEP76, PENK, ARL8B, WDR6, MIR22, AIMP2, NAT10, TRIM59, EREG, NDUFAF4,
STK40, ZNF136, CCNG1, EMC3, PPP1R8, WDR25, PHAX, DLGAP1-AS1, CTXN2, MIR4741, FTX, NPTN, FBXL19-AS1, POLDIP2, HTATSF1, RELCH, MIR3936HG, ACE, DUSP10, COPZ1, COA5, NME1, DNAJC25-GNG10, BCDIN3D, HECTD3,
SNTG1, ZSWIM8, MESP2, THAP7-AS1, ZNF791, PABPC4, MIR4665, PCBP1-AS1, IL27, FNDC3B, PPP4R1, NSRP1, ACAA1, CD2AP, PAPSS1, ECE2, NFATC2IP, H2AC6, EFCAB14, ZNF280A, GPR19, COPG2, HEYL, TRAPPC8, MRPL57,
NFE2L2, VAPB, PMF1, BCAS3, RNF123, TMEM14B, MAP7D1, MIR92A1, MEF2D, GINS3, CHD6, FRMD8, RBM39, DNAJC17, BLM, WASHC4, SLC25A38, FANK1, FAM234B, MLLT10P1, IGF2BP3, TOP3B, MEPCE, EMC6, ZWILCH,
REST, IPO9, FMR1, NME1-NME2, NXF1, HES1, POLE, POLR3A, MAGOHB, LRRC24, PPIL3, TBC1D17, COL5A3, ALG3, SERPINA10, AQP8, RNASE4, DGCR5, B3GALT4, SNRPG, BEX2, LHFPL5, PPP1R12A, FUBP1, SESN2,
PLA2G12A, CAPRIN1, PRKN, KCNK3, PRDX2, TRIM41, COLGALT2, CALB1, PSPH, PTK2B, AHI1, CHAF1A, MED20, HNRNPH3, RBM12, OPRM1, C2CD3, MED26, DYNLL2, MUCL3, HBQ1, PDE8A, MIR17, TMEM151B, COMMD2,
BCL6, CAB39L, DDX20, ATAD3B, TPP2, ZNF12, NMNAT3, GPC5, PJA2, INAFM1, PHF19, RPS13, SVIP, SRP19, GPR6, NABP2, CENPU, MTFR1L, RECQL4, ATAD2, HBM, VMP1, GPR158, MICU1, MIB1,
MARCHF7, GOLGA3, MTERF2, SLC43A2, ENO1-AS1, TSPAN17, TGIF2, DBI, SUPT16H, QSER1, RPL7A, ZNF595, ITGA5, TGOLN2, TAF4B, KRT10, GTF2H1, KCTD5, PPP2CB, SP3, SCN3B, PAX5, ZNF451, TRPC7, SNORD88B,
UPF3A, OXA1L, SS18, HELQ, ZER1, TAF5L, OR51B5, UBAP2L, COPS7B, CCT5, DEF8, BMS1, TUSC2, DHX15, MRPS10, OPHN1, PTPN4, PPOX, BRD10, ULK1, CHIC2, PSMG4, SH3BGR, RPL10A, CBLB,
BBS7, NSG2, SERTAD1, TPH2, ABCC10, AHNAK, ATG2A, SLC25A12, TBC1D22B, ATF1, ZNF274, FAM168B, HSF1, EXTL2, CTNND1, MID1, LHFPL4, ZNF687, MYLIP, SLC1A5, MIR1253, CARS1, GLRA1, SCAMP3, CTDSPL2,
TUT1, DFFA, LRCH1, NRIP1, YBEY, KNL1, H3-3A, HSBP1, DTX3L, PHF6, NBPF1, ASB6, TNFRSF1A, PPA1, NMRAL1, CCNE2, LAMP1, POU4F1, TRPM4, CXCL3, HIC1, TXLNA, GPN3, SCFD2, ZDHHC6,
STEAP3, SDF2L1, ARHGEF6, IREB2, TXNDC17, AFG3L1P, CIT, ZNF83, IFIH1, GPRIN1, ARF4, PRPF40B, LZIC, NIM1K, GALNT9, WDR35, UNC45A, BMP6, MIR18A, NEUROD4, GOLM2, SMNDC1, LGALS8-AS1, GTSF1, BPGM,
CD63, USP45, OR2Z1, CELF3, CPLX3, HNRNPA3, HARS2, MAP10, MED15, NELFA, NECTIN2, SPRED2, TSLIG1, HSD17B11, ZNF276, VEZF1, CIAO1, DDHD2, MTIF2, MED23, ZSCAN9, CAGE1, HDAC7, TAF12, RHOC,
CELA2A, SLC25A13, ENTREP3, MALAT1, BCLAF1, NMD3, KCNH8, ANKRD62P1-PARP4P3, RPL13, EXOC3, PEBP1, ROPN1L, SLC35F4, STX3, IDH3G, CENPS, VDAC3, SMG7-AS1, CCT8, ISCU, CXCL2, SLC25A25, SEPTIN7, RFX3, NPC2,
SEPHS1, CLK2, UNC80, CENPBD1P, ANKS3, PCNT, RTEL1-TNFRSF6B, DNAJB9, LIMD2, ADSS2, SNX5, E4F1, RNF11, ZFP91, ST6GALNAC1, CHTF8, TP53, COA8, RELL2, RPLP2, PRELID3A, OTOP3, MAPK8IP1, MAN1A1, PPP1R2,
NRF1, GUSB, IGFBP4, CAND1, NMS, AKR7A2, KLHL2, ATP6V0D1, ATP2B4, AKAP11, ATP1A1, EXOC8, FASTKD1, GNPAT, FGF18, LYSMD2, HACL1, XPO1, PPM1G, HSPH1, BCL2L2, CDC42BPG, OR1E2, DDB1, POLR3B,
HRH3, FAM89B, AMER3, CARMIL1, SOD1, LINC-PINT, USP6NL, SLC25A37, MTPN, GABPB2, CYB5D1, GPIHBP1, KCNK5, FAM135A, NYAP2, TCP1, CPSF1, ZBTB43, METTL8, HPCAL4, TCF12, FEM1A, ZBTB2, MFSD11, YIPF3,
CUL9, BSX, NOL11, VSTM4, NAGK, MTCH2, MBTPS1, URB2, RNF139, CARTPT, GPC6, NFKB2, EIF4E2, CA8, UEVLD, MOV10, H2BC5, PBK, RTL8A, PARD6A, MBLAC2, PHF12, EPC2, EPHA10, NEAT1,
KIAA1191, NDUFA11, ADAM10, TMEM168, EP400, SAMD8, IQCH, TRAPPC2, MIRLET7BHG, POLR1F, OGT, ACSL6, KCNN3, POLR2B, HEATR5B, DDX51, ABCC4, GPS2, USP39, DCAF16, PSMB7, MAPRE3, BBC3, SH3BP2, HSPB1,
COQ6, CCRL2, NOL9, AHCYL1, GOLGA1, ETNK1, PIK3R3, SLC15A4, SEC16A, PPIL2, SLC37A3, SLC25A1, KLF1, KBTBD7, RPS12, RMI1, DRD2, HSF2BP, EXOSC10, ROM1, MRPS14, THRAP3, SRFBP1, MUL1, CDK5R1,
SLC6A19, FOXD2, ADCK2, CRKL, TRNAU1AP, MAGEF1, ZNF425, CACNG3, ACOT9, AFG2B, LINC00467, SLC5A11, ABCD1, SLITRK1, SEC22C, DMTF1, SLC13A4, VWC2L, CYP2B6, PDSS1, CLPX, QRFP, CRYAB, FBXL6, MORN2,
TOR2A, TMEM87A, PRMT5, YARS1, FADS1, VMAC, GNB1, SLC39A10, NAT8B, ASB13, UPF3B, CKS2, B9D1, FADD, PDIA3, NHLH1, VCL, MIR933, ARL1, SLC35G2, SEMA4B, SMC5, ARIH1, CTBP1, ACTA1,
SLC9D1, PLBD2, ARRB1, MOB1B, PHYHIPL, BSN, TNRC18, PBX3, GLIDR, UBR3, CREBZF, B2M, MRFAP1, DHX57, OR10A4, KLHL42, EIF2B4, CEP44, ENOSF1, BEND6, ITGB1BP1, SKA3, SLC25A32, SGO2, CENPB,
GPHRB, PAXBP1, FCRLB, GDI2, KCNH2, SFPQ, NSD2, SCLT1, ATP5MC1, TOMM6, VIP, WDR37, STYXL1, OSGIN1, WWP2, GSTCD, GLP1R, RPL36, RGL2, TUBB2A, MIR663B, ITPR1, HADHB, KCNS2, ZW10,
MOB1A, PPIL4, SMARCD2, GCLM, WDR33, CLPTM1, AGL, GTF3C3, ZZZ3, NOL8, MIR4638, SCAP, HERPUD2, WDR81, CPNE1, ELOVL2, VTN, PCSK2, PTPRR, ACTR3, RALBP1, WDR59, TRIP4, H4C11, INHA,
SKAP2, PLA2G4C, MIR4706, ZSWIM1, TAF7, ATPSCKMT, LRCH4, RAPGEF3, COX20, COL6A4P1, CALU, USP38, KAZALD1, GPATCH1, LHX3, GATC, IL6ST, MSH6, WDR27, FGFR1OP2, RNF20, SKIC8, CSAG1, DEK, STRN,
PRXL2B, AGPAT5, NUDT9, ATP6V0B, DSE, NDUFS7, DPY19L4, TFRC, ZNF670, ANKRD40, RPS7, RPSA, SACM1L, SPINT3, ZIC2, LZTR1, LETMD1, TDRD7, PHTF2, SPI1, DERL1, HNRNPDL, MNAT1, ZHX1, LIN7C,
SCG2, ZNF236, AGFG1, WDR43, TUBE1, LHX1, CCNT1, EIF3J, FUNDC2, TRAF3IP2-AS1, RPL4, SDSL, DDX1, DGCR2, CMAS, SART3, RNF213, NCDN, MBOAT1, GLRA2, RAPGEFL1, MTM1, RANBP2, BROX, TAOK3,
KMT2C, PTS, ANKRD10, DNAJC11, ATP1B3, PPP3R2, YY1, CETN2, UGDH, ALDOA, ARID3B, TTC32, ZNF143, RPS15, PABPN1, DDX59, DXO, ARL5B, HSPE1, SERBP1, FBXL15, FAHD1, TSEN2, PTTG1IP, VRK2,
SEC63, RPL15, TIPARP, UTP3, TMEM79, RPS10, MTERF4, SAV1, TRAPPC10, MIR4687, SBF2, SOD2, SNORD2, OGA, RWDD3, SRSF10, NUP107, ADNP, ZMYM4, TRIM24, DCAF11, MRPS7, RNPC3, PGRMC2, MIR1538,
SNX16, HES4, EXOSC3, SLC25A11, UTP4, MATCAP1, HNRNPLL, MX2, ZNF559-ZNF177, NSL1, SCAF4, POLA1, AHCTF1, EDEM3, ANK1, ACSS2, SCNM1, DNER, TAF5, MGAT2, FANCG, KATNA1, PCDHA5, H2AC8, GMPPA,
PA2G4, MRPS25, ABI1, TMEM131L, PLEKHA8P1, ACTG1, CHAMP1, RBM28, RUFY2, PRDX1, NOP14, EIF2S1, SLC46A3, RNF130, MTHFD2, EZR, CSRNP1, BMS1P4, MDH1B, BUB1B, NDC80, C2CD2, SLC38A12, ZNF628, MIR663A,
POLR2E, TMED2, EPOR, RNF207, LRBA, THOC2, MDH2, RBM45, DDX42, FTO, HNRNPD, SLC9B1, MMS22L, TBCE, SON, TCTN1, RPS28, COX11, FASTKD2, MIR3175, MAN1B1, L1CAM, ATP5PB, ZNF367, TRIB1,
CAMK2N2, PAIP1, SMPD2, FBXO4, CPEB4, BCL2L2-PABPN1, NRBP1, KRT17, MTMR14, MRPL15, TIPRL, KIF2C, NDUFV2, MCCC2, RPS19, TFR2, GFPT1, TTC21A, HMGN2, CLTCL1, DHX37, DIABLO, TARS1, MTF1, TRADD,
MAP3K12, KHDRBS1, DHX38, ACTR3C, TMEM198, MAP3K7, CHD9, KMT5B, ATF2, ZC3H12A, MRPL46, GULP1, TFAM, NKIRAS1, APEX1, ZMYND8, PRLHR, SETD5, ALKBH8, SLC22A5, CDC73, HASPIN, RPL3, DGAT1, TEX9,
FURIN, CDKN1C, PPP1R42, ERICH6, MYO7A, IL17F, TRAPPC6B, NSDHL, WARS2, CCNH, DNAJB2, RNF43, RUNDC3A, SLC30A7, GDAP1L1, RAP1GAP, RPS15A, CCDC6, OTUD7B, ABHD5, TASOR2, NUFIP2, C1RL, SF1, CEPT1,
CSPP1, PRTG, SNAPC3, ZBTB7B, NFE2, TDP2, ERH, TSEN54, RPLP1, MPHOSPH10, RPS2, PPM1E, CADPS, RSL24D1, RPL36A-HNRNPH2, RBM34, FAF1, ANKFY1, BTD, TAOK2, SCAMP5, SRPK1, SNRNP35, HERC4, RSPH3,
IP6K1, ARRDC3, ABHD14A-ACY1, PMF1-BGLAP, TMEM185B, CLRN1-AS1, CIZ1, ITGB1, OSBPL3, SND1, KCNJ6, SSBP1, TPR, EIF4G2, CCDC107, ASXL1, CIB1, ZNF688, SFT2D3, STK26, CHPF, AHCYL2, ANTKMT, PCDHA2, FGF12,
MIR17HG, GGA1, SYP, TSTD2, GYPE, POU3F1, INTS2, DNMT3A, MIR212, QSOX2, FAM24A, WRNIP1, RHOBTB3, ZNF697, BANF1, GP1BB, PRDM4, SPAG9, ATP6V1B2, SLC7A11, ANKRD13C-DT, MED1, TERC, ZNF768, STRIP2,
SNORD74, SNORD58B, POLE3, TNIP2, MRPL14, PRRT2, ARPC1B, UBA3, KMT2E, H3C10, RTN4R, WDR20, MIR4466, NTPCR, EMC4, ANKRD13C, LAP3, VTRNA1-2, MAT2A, NEK6, CLVS1, NCOA4, COQ8A, PDE2A, RIC8A,
BRPF1, MRPS11, COMMD4, TRIM33, MIR1286, CHRNA2, TYMS, POP7, SLC22A4, ACSF3, LRRC8B, SLC35B4, SLC3A2, TEFM, CRY2, NANP, H2AC12, CATSPER2P1, BICD1, BDNF, PLEKHJ1, MRPS34, CTNNB1, PLAUR, RAB33B,
FBXL16, HDDC3, SUGT1, GCLC, TRIM13, NUP54, MCM3AP, BAG5, FRG1, SPRYD4, H4C4, C1RL-AS1, DDB2, GUCY1A2, MRE11, AIRE, TMEM179, EIF3H, RARS1, LIN37, IL9, RIBC1, FAM133B, LRSAM1, ANKHD1-EIF4EBP3,
CMTR1, ERGIC2, CAHM, SFT2D2, ATP5F1C, IL13RA1, POFUT3, TIMM17A, TMEM50B, CELSR3, DDAH2, TTC17, HMGXB3, PUS7L, SMPD3, LSM3, ABHD14A, INTS9, SMG5, VBP1, S100Z, ZNF767P, SETDB2, TMEM63B, LRP11,
SPMIP8, COL1A2, ZNF621, ARF3, SLC12A2-DT, ABL1, GABPA, SRSF5, TAF15, ZNF684, RIMS1, ADAT2, ZNHIT3, PINX1, CASKIN2, USP9X, TRIM67, NCOA5, PTGES, TARBP2, ECE1, REXO4, NHERF1, EGFL7, STAT6,
TEAD2, SLC35B1, FBLL1, RPH3A, TAF8, SUGP1, ZNF490, ZNF346, ASPSCR1, PURA, GFER, RAB1B, PLSCR1, SLC17A6, CBFA2T3, ATP6V0E2, ZBTB41, RNASEH1, HADHA, DISP2, AKR1A1, POLR3G, RAB27A, STX7, TTC9B,
KIF18B, METTL2B, IKZF5, DVL3, METAP2, RPS3A, DDX39B, TBKBP1, CELF6, SUSD1, ITIH1, PCDHA13, POGLUT3, SEC61B, STXBP4, HTR1A, KLHL22, RNASEH1-DT, ESS2, EFHC1, HSPA1L, DARS1, ZFP91-CNTF, TBX1, ATF4,
METTL5, BLOC1S4, GNG3, MZT2A, TMEM127, HES3, DBR1, PRP4K, CD37, MFSD1, MEAF6, CPLX2, ATCAY, ELMOD3, ACCS, OSBPL6, PDCD5, STMN3, HBB, NDUFB10, DUT, NIBAN1, DCAF13, GNB4, SACK1A,
ZNF385C, FOXL2, MRPL12, SH2D4B, AGO1, RPL26L1, ACVR1C, SNORD1C, NIPBL, CRB2, BEX1, SLC26A4, SQLE, MAU2, STX12, NUDT5, SEC22B, PI4KA, ZC3HAV1, CCNG2, MIR3917, LRRC28, S100PBP, VIM, HMGCL,
RIMKLA, ATF7, JOSD2, FOXN2, RFXANK, UBAC2, TPGS2, RPL36A, AGBL3, CRYZL1, RPS10-NUDT3, GAD2, TBK1, STX16, TRPM7, ZBTB1, SPDL1, SPR, ZNF559, MIR1207, USP14, SLC6A5, BPHL, DNAJB11, TTC14,
TRIM37, GRIN2A, CCNF, GOT1, YPEL1, SLX9, PRG3, ZNF212, CPLX1, KNTC1, BYSL, MIR4707, KCTD3, DNAJC8, MIR184, RPL39L, DCAKD, QTRT1, CXXC1P1, ST3GAL3, PTGES3, POLE4, SSR4, NTSR2, ATP2A2,
HEBP2, CDK5, MIR3615, RPS20, REPIN1, EEFSEC, TXNDC11, NUP62CL, PTP4A2, SPAG7, CEACAM18, ANKRD13B, ZC3H6, NCBP2, FOXK2, ZBED11, ECHS1, COMT, NOP10, CAVIN1, REV3L, TMCO1, TLE3, MRPL39, ZCCHC4,
CIAPIN1, USF1, TMEM41A, GGA3, RPL32, PALS1, BZW1, MYL6, OAS3, CHUK, RPGRIP1L, UFD1, P2RX5-TAX1BP3, USP3, EFNA3, ZNF74, NRXN1, MCM4, TUBGCP4, KRT8, CD55, RHAG, CDC26, FRG1BP, PHF21A,
CDC123, CDC42, ANKRD34C, BSG, H2AC15, ANAPC4, NOA1, MIR4738, SNHG4, TATDN3, POLR3D, RCSD1, MINDY2, ANXA7, SNHG5, TXNL4B, GPR26, DKKL1, DBF4, ASAH2B, PCMT1, TMEM11, PRELID2, CCDC9, CRH,
RPS11, ANO8, MAP2K5, ZNF485, BATF2, ZNF696, CDCA4, NAA35, RIPOR3, SLC25A21, MCEE, DGUOK, ANAPC10, DDX5, DHX29, HDAC6, AVPI1, ALKBH6, PAQR4, MACROD1, GSE1, UVSSA, ATF6B, TRIM4, GYPA,
IFT46, CYB5R4, ATP5IF1, GRPEL1, GABPB1, NIT1, FASTKD5, CCDC88A, MRPS6, SERPINB9, TNNI3, FBXO42, ODC1, PIGP, MIR1257, CAMKV, NFASC, SNORD88A, SFI1, RPS8, NSUN3, NRAS, MAPK8IP2, RANBP1, KIFBP,
FBXO22, MIR4659B, PXT1, FPGS, GABRA1, LINC00485, BCAP31, ARRDC1, ARPC5, GALT, MYSM1, POU4F3, PSMD10, CTU2, SMYD3, ZBTB48, SCGN, E2F3, SCN8A, ZEB1, THYN1, PTPN1, ZYG11A, TRIM9, PLEKHH3,
RHOF, ZNF518B, FAM24B, PTGR2, EPRS1, TMEM18, USP24, DENND2A, POT1, SPG21, GEMIN5, RPRD1A, EPC1, SMC4, COQ9, CALCOCO2, PTTG1, P2RX6P, PRUNE2, PPFIA3, EIF4A2, PMS2, DIRAS1, GTF2A1, PLPP6,
ARHGEF40, SLC20A2, BOLA3, SNRNP70, ZNF850, TOR1A, MRTFB, SEZ6, PRKDC, PDLIM5, NUCKS1, HCFC1R1, CRTC1, SENP6, SUPT5H, LATS1, PRKAR2B, UBOX5, PUS3, INPP5B, RDX, TMEM209, TMEM181, SF3A3, NAT9,
EHD1, FIZ1, CETN3, PIBF1, TNFSF9, MYL12B, RACK1, PTPRN2, BOLA3-DT, CHN2, RPL11, MIR124-3, MIR659, RBM4B, RBBP4, DUSP1, SVOP, YES1, MAD1L1, CAPN7, QRICH1, GRM4, RYR1, TXNDC2, PPME1,
AP1G1, MDM4, ZNFX1, SYT4, TNFAIP8, TMEM242, WDR48, H4C12, UNC13A, AIDA, UROD, GPBP1, FSD1L, NEUROD1, AQP10, B4GALT7, IL10RB, GGH, MYEF2, SLC30A5, DRC4, MTHFD1, SREBF2, CENPS-CORT, SURF4,
SPHK1, DYNC2I2, LYPD4, LITATS1, MEAK7, INSM2, AP3B2, MRPL9, SNHG12, SSNA1, FAM78B, MIR622, MIR4690, EIF3L, EGF, G6PC3, SOCS2, ZNF219, PRMT8, ATP6V0A1, ZNF326, SNAPC5, ANKRD49, STX16-NPEPL1, CPNE4,
SPDYC, TKT, FAM76A, RAI14, ZNF510, SCRT2, UNC5B, NUP153, DMXL1, ABCD4, TIMM44, ERVK13-1, FASN, FSTL5, VTRNA1-1, ETS2, SLC25A4, FLVCR1, CDCA5, MIR124-2, RNF44, FBXO8, SETX, PDF, MAPK14,
TAOK1, GLTP, ANG, ZNF33A, THAP5, MARCKSL1, KRT3, KCNK12, OR1E1, KPNA2, PPARD, DCAF17, ALKBH2, KLHDC8B, KLHL24, RICTOR, SLC30A6, H4C2, SNORA84, GSTP1, ATAD3A, SF3A2, CDK12, CDC42BPA, MPC2,
SAR1B, PHF5A, KIAA0319L, LSM14A, ZNF280D, CNPPD1, CDKN2C, RSF1, MARCHF6, H2BC4, TMC8, BBS5, AXIN1, ZDHHC8, CCNJ, GRM2, THADA, CLDN4, TIGD1, UBP1, BFAR, ZBTB42, MMAA, UBXN10, GCN1,
ZNF280B, METTL16, TSC1, SLC4A1, GFI1B, RAPGEF6, RFC3, ACP2, ZNF862, POLR1C, EDEM1, SCN2A, NELFB, MAP3K1, GIPC1, H2AX, SLTM, GRM5, HEXD, GOLIM4, PBLD, MED18, ANKMY2, MIR4273, TMEM214,
XIRP1, KRT86, RPL23A, FHIP2B, TXNRD2, LNPEP, AZI2, ITGB3BP, SLC25A45, AURKAIP1, IQSEC3, BANP, SNAP25, MIR4523, VPS26C, APLP2, SLC29A2, INKA2, TRMU, ABCA15P, STAT1, CYP27C1, UBA2, UBE2D1, SIX5,
TAS1R1, SLC38A6, SLC25A33, STRIP1, DCAF10, SNORD52, NMBR, AMD1, GDAP1, RMND1, ZNF846, MYO19, CDCA7, BMF, SRRM4, SLC13A3, ADAT1, PFDN2, MIR570, ROCK1P1, GYPB, TROAP, TMEM43, RBM26-AS1, CYFIP1,
HAUS4, BDKRB2, SAR1A, GORASP2, JUND, NOP16, GPR35, RRAGA, WDR86, UIMC1, LAMB3, AIF1L, TAB3, RPL36AL, H2AC17, ARL4C, MATR3, TNKS, HSPA13, SNHG7, UBR7, TNFRSF14, ANKRD50, POLR1H, TPTEP1,
ZSWIM5, RTEL1, ATG10, VGF, BRWD1, GATB, COX7B, ABCA7, PDLIM7, ALKBH4, CCT6A, M6PR, ROR2, RFC5, ZNF197, TCAF1, PSMG1, BSN-DT, DNTTIP2, SDCBP, INTS5, ATP5F1D, FOXN4, WDR19, NEU1,
SIX6, OSTM1, USP53, TCEA1, ANKRD30BL, HIGD2A, NKTR, CENPP, BCAT2, RMRP, NDUFS3, ACOT13, NFYC, SLC38A2, SLC33A1, UNK, SEC62, FKBP5, MYEOV, MIR4521, MKKS, LEPROT, GCM2, ZSCAN29, GATAD1,
CHURC1, NDUFAF1, NCKAP1, SMC1A, HCG11, MRPL58, TRMT11, ZNF582, NOP56, BNIP1, MADD, PABPC1, APLN, GABRB3, PDIA4, CEMIP, MCUR1, NCAPG2, COQ2, DDX25, ZNF398, REPS1, SCG3, HBA1, MIR320A,
PLAGL2, SREK1, USP16, EIF5, HOXB4, TBC1D31, ACVR1, FAM89A, MRPS18C, DNAJC25, ZMPSTE24, SRA1, MIR3678, RNF217-AS1, RAVER1, NDUFA7, NRXN2, TTC3, OGDHL, POLD4, CD46, LUZP6, NR6A1, CKLF, TSSK2,
SLC25A40, JUNB, TMEM151A, CCNC, TIGD3, NTMT1, GRB2, NOL3, ZNF397, BRD9, MT1DP, OLFM3, PDZD8, P4HA1, PYCARD, CBLN4, DRG1, KBTBD6, PRPF4, MGA, CDC42EP2, DGCR6L, ACER3, TBCCD1, DRC8,
NKRF, TMEM217, HCFC1, CRPPA, TSPAN4, PHF14, SYT14, ITPKA, GTF3A, CLUL1, MIR636, PXMP2, NUP35, ITM2A, PSMB2, IGF2R, NDUFA5, TRAPPC12, EML3, CUL5, BIRC2, UBE2L3, SEC11C, WDR73, CNOT4,
MTRF1L, MRPL20, TTLL11, DGCR11, HLCS, KCNC2, NOCT, COASY, PDHA1, GPN2, NPC1, HNRNPK, EXOSC6, SCN1A, HMGCS1, CPSF3, MRPL11, APPBP2, LMO2, SLC12A2, CABP1, STIL, WDR45B, RNU11, NRSN1,
AHSA1, KCNH6, GPATCH3, SLC36A4, CHMP4A, ZNF282, BPIFA4P, CSDE1, DNAJC3, AP4S1, THAP1, CLDND1, GOLGA4, DDX55, ZSCAN22, SYNDIG1L, TMEM140, NPLOC4, AP2M1, OSGEP, NUDT19, GART, MAP2K2, SMAD5, LIN28A,
THAP2, SLC25A51, RBM26, FTH1, SNRPC, GLCE, ACER2, STMN2, TRIM7, CDT1, ECM1, PCDH1, TP53I3, U2AF1, ME1, POFUT1, SDHAF1, KLF14, SEZ6L2, ZNF718, DZIP3, SEC13, ZNF10, RHBDD1, SCHIP1,
WARS1, MEFV, GEMIN7, EP400P1, ERLIN2, MMP24, FAM3C, TUT7, DGAT2L6, HBA2, PIGH, MEF2A, EGR1, PCSK1, FBXL8, ZDHHC5, MID1IP1, SNHG9, BTK, TPRN, ZNF706, RAB37, BTBD10, EGR4, CNGA3,
HNRNPAB, DDI2, SRCAP, MGAT4B, WASF2, CWF19L1, MCU, MAPK7, MTREX, TP53BP2, DR1, MCM3, ARFIP1, OFD1, TNR, DIS3, PIGN, AKAP1, ZNF512, PTRH2, E2F2, CITED2, RBM33, FKBPL, KRCC1,
SNX17, GRK4, PRDX5, YDJC, SUPT7L, PTPMT1, EML2, HIRA, RILP, DDI1
